Organism: Canis lupus familiaris
Source: Gene Ontology annotations
Aspect: molecular function
Evidence codes: IEA electronic annotation

Genes annotated directly (3):
- CLP1 (cleavage factor polyribonucleotide kinase subunit 1): enables, IEA
- NOL9 (nucleolar protein 9): enables, IEA
- PNKP (polynucleotide kinase 3'-phosphatase): enables, IEA

GO term: ATP-dependent polynucleotide 5'-hydroxyl-kinase activity
Catalysis of the reaction: ATP + 5'-dephosphopolynucleotide = ADP + 5'-phosphopolynucleotide. The polynucleotide may be DNA or RNA.
Identifier: GO:0051734
Parent terms: is a polynucleotide 5'-hydroxyl-kinase activity
Child terms with annotated genes: ATP-dependent polydeoxyribonucleotide 5'-hydroxyl-kinase activity (3); ATP-dependent polyribonucleotide 5'-hydroxyl-kinase activity (1)
